20460542-Table1
Homo sapiens, Harmonizome dataset GeneSigDB Published Gene Signatures

Study: PMID:20460542
Link: http://genesigdb.org/genesigdb/signaturedetail.jsp?signatureId=20460542-Table1
Set type: PubMedID
Association: gene-PubMedID associations by PubMedID of publication reporting gene signature
Measurement: association by data aggregation

Genes (38):
AADAC, AGR3, AKR1C1, ATP8B2, BAMBI, CAPN9, CEMIP, CHRD, CNTNAP2, CXCR4, DBN1, DDC, DQX1, EEF1A2, FOXA2, GPC4, GRB10, IGFBP2, KBTBD11, MUC5AC, PARD3B, PCSK9, PDE4A, PIGZ, PLCB4,
POU2AF1, REG4, SH3PXD2A, SOX8, ST6GAL1, SYT13, TFCP2L1, TMEM98, TOX3, TTR, ZNF573, ZNF618, ZNF91
